# PARASPECKLES

Organism: Homo sapiens
Source: Enrichr library COMPARTMENTS Curated 2025
Set type: proteins located in a subcellular compartment
Resource: https://compartments.jensenlab.org/Search

Genes (9):
PSPC1 HNRNPM ALKBH5 BCL11A BCL6 NONO CPSF6 NUDT21 SFPQ
